Urticina grebelnyi: curated Gene Ontology annotations
Source: UniProt-GOA
Evidence codes: EXP inferred from experiment

extracellular region (cellular component, GO:0005576)
- R4ZCU1 (Precursor protein UG): located in, EXP PMID:23801332

nematocyst (cellular component, GO:0042151)
- R4ZCU1: located in, EXP PMID:23801332
